Organism: Homo sapiens
Source: CellMarker 2.0
Tissue: Breast
Condition: normal

Marker genes (1):
- PTPRC (protein tyrosine phosphatase receptor type C): reported as CD45; experiment (PMID 33950524)

Cell type: Hematopoietic cell, Breast
Cell Ontology: CL:0000988
Papers: A single-cell RNA expression atlas of normal, preneoplastic and tumorigenic states in the human breast. The EMBO journal 2021 (PMID 33950524)
